Set: PMC10119310-41598 2023 33059 MOESM4 ESM.xlsx-KEGG-geneset-IRF7 IRF7
Species: Homo sapiens
Database: Enrichr library Rummagene transcription factors
Study: PMC10119310
Set type: gene sets mined from supplementary tables of open-access papers
Resource: https://rummagene.com/

Genes (46):
BID, KIR2DL1, CRKL, FZD2, KIR3DL1, FYN, PPP1CB, KIR3DS1, NTF4, KIR2DS5, KIR3DL2, KIR2DS2, KIR2DL5B, IL10, CASP8, KIR3DP1, PPID, IL17A, OR14C36, ITGA3, KIR2DL2, AP3S1, KIR2DL4, KIR2DP1, ADCY9,
KIR2DL5A, NCKAP1, KIR2DL3, TJAP1, ADCY5, PIK3R3, GABRB2, RHOBTB2, CXXC4, KIR2DS1, NDUFV3, MAPK1, CDK2, KIR2DS3, ARAF, KIR3DL3, KIR2DS4, FGFR1, PDCD1, FZR1, IL3
